Organism: Mus musculus
Source: Enrichr library MGI Mammalian Phenotype 2017
Set type: genes associated with a phenotype

Genes (10):
Atoh7, Col4a1, Gnpat, Kif14, Pou4f2, Prkab1, Pxdn, Smoc1, Sox2, Trp53

Gene set: MP:0006221 optic nerve hypoplasia
